# NME2 (NME/NM23 nucleoside diphosphate kinase 2)

Organism: Homo sapiens
Source: ChEA3 tissue library, brain
Content: genes co-expressed with the factor in samples of this tissue

Co-expressed genes (300):
RPL36, RPS21, RPL35, RPS13, RPL12, RPS16, RPL38, RPS17, RPL10A, TMA7, RPL11, RPL24, RPLP2, CTB-63M22.1, RPL13, RPS20, FAU, RP11-621K7.1, RPL28, SNRPF, AC016739.2, RPL27, RPL17, RPL35A, RPL32,
RPL22, ZNF90, RPS2, RPS26, RPL14, AC006386.1, AC012005.1, RANBP1, NACA, RPS12, RPS23, BTF3, SERF2, RPL23A, RP11-452G18.2, LSM4, EEF1B2, AC018738.2, ANP32B, RPS15, RP11-864N7.2, RPL18, AC010970.2, RPL17-C18orf32, RP11-36C20.1,
RPS10, HINT1, RPLP0P2, RPL23, RPL19, NACA4P, RPL7A, RPSA, FAM110A, RPS28, RPL37A, RP11-314A20.1, RPL36AL, COX7C, RPS25, MIF, RPS8, AC090498.1, POLR2L, NDUFS6, RPL13A, EIF5AL1, RPL6, RPS18, RPS6,
FBL, RPS12P5, RPL30, RPL12P38, UBA52, RPL37, RPL31, COX5A, SNRPD1, RP11-691N7.6, LRRC75A, RPS7, RPS28P7, TMEM258, ATP5MG, SELENOH, TKT, YBX1, RPS5, C1QBP, RPS19, RP4-785J1.1, GNG5P1, HNRNPM, RP11-586D5.3,
RP11-72J9.1, CTD-2200P10.3, RP11-290L1.7, ANAPC11, CHCHD2P3, DNAJC19P3, AC127391.3, HSPE1P23, AC074033.1, ATP5F1E, CYCSP30, KB-1410C5.4, GADD45GIP1, PSMA6P3, TRAPPC2P7, AC024361.1, AC126407.1, RPL22P5, SNRPGP7, RPL35AP4, RP13-77O11.11, MGAT2P1, ZNF970P, TRAPPC2P5, TRAPPC2P4,
ELOCP30, RP11-626K17.2, TAF9P1, TAF9P2, RPS29P13, RPS29P12, RP11-290O12.1, RP5-1014O16.10, RP11-567B20.1, RP5-901A4.5, RP4-655L22.5, PDCD5, RP11-700E23.3, RP11-344N17.2, IGLVV-66, RP13-324D24.1, KRTAP2-4, ELOCP13, IGLV3-17, TRAPPC2P8, CT476828.1, CT476828.10, CT476828.12, CT476828.13, CT476828.14,
CT476828.16, CT476828.17, CT476828.18, CT476828.19, CT476828.2, CT476828.23, CT476828.24, CT476828.25, CT476828.3, CT476828.4, CT476828.6, CT476828.9, RP11-275O4.4, CT47A10, CT47A2, CT47A3, CT47A4, CT47A5, CT47A8, CT47A9, RP11-408E5.8, IGHVII-78-1, IGHEP1, IGKV3-25, IGKV2-4,
LINC03052, IGHV1-14, GU182338.2, AF196972.10, RP11-109F19.1, ZNF736P4Y, ABC8-43014700C16.1, IGKV3-31, RFPL4AP7, OPN1MW2, RP11-265D20.1, AC003958.6, BNIP3P2, HPRT1P3, PIEZO1P1, TSPY16P, KRT18P53, RP11-539E17.3, ZYXP1, CTD-3216D2.4, RP11-395E19.5, IGKV3D-34, TSPY21P, LL22NC03-23C6.15, IGHD2OR15-2A,
IGHD2OR15-2B, RP11-552E4.4, IGLV3-30, CH17-60O17.6, ELOCP12, ELOCP6, AC005042.1, AC006499.9, AC008622.1, AC010518.2, AC011380.1, AC012363.1, AC016734.1, AC022210.1, AC026449.1, AC055866.1, AC063956.1, AC063956.2, AC069499.1, AC073130.2, AC098784.1, AC104581.1, AC105009.1, AL135842.1, AL138751.1,
AL158839.1, AL162426.1, AL356135.1, AP001888.1, CH17-184J24.5, CR759815.1, CR847794.1, CT476828.15, CT476828.7, CT476828.8, GU182339.12, GU182339.6, GU182343.5, GU182347.12, GU182352.6, GU182354.3, GU182354.5, GU182358.3, IGHD1-1, IGHD1-14, IGHD1-20, IGHD1-26, IGHD1-7, IGHD1OR15-1A, IGHD1OR15-1B,
IGHD2-15, IGHD2-2, IGHD2-21, IGHD2-8, IGHD3-16, IGHD3-22, IGHD3-3, IGHD3-9, IGHD4-11, IGHD4-17, IGHD4-23, IGHD4-4, IGHD4OR15-4A, IGHD4OR15-4B, IGHD5-12, IGHD5-18, IGHD5-24, IGHD5-5, IGHD5OR15-5A, IGHD5OR15-5B, IGHD6-13, IGHD6-19, IGHD6-25, IGHD6-6, IGHD7-27,
IGHVIII-22-2, MICG, NMTRS-TGA3-1, RP1-66C13.2, RP11-145M9.2, RP11-157B13.10, RP11-324E6.8, RP11-467N20.8, RP4-655C5.7, RP6-166C19.18, RP6-166C19.23, TEX28P1, TEX28P2, TRBD1, TRDD1, TRDD2, TRDD3, USP9YP24, VN1R105P, WI2-1043J20.1, XXBAC-BCX105G6.11, ZNF736P12Y, GU182353.5, GU182355.5, IGHJ1P
